Organism: Drosophila melanogaster
Source: Alliance of Genome Resources curated wild-type expression

Genes expressed here (4):
- upd3 (unpaired 3): (wandering third instar larval stage, in situ reporter) PMID:25245869
- hh (hedgehog): (third instar larval stage, in situ reporter) PMID:8166882
- en (engrailed): (third instar larval stage, in situ reporter) PMID:8166882
- Hipk (Homeodomain interacting protein kinase): (wandering third instar larval stage, in situ reporter) PMID:24631217

Structure: eye disc posterior compartment
The posterior compartment of the eye disc.
Identifier: FBbt:00111556
Parent terms: is a imaginal disc posterior compartment; part of eye disc
